# Highly expressed in Muscle cell

Organism: Rattus norvegicus
Source: miEAA, Cellular miRNAome Highly expressed mature

microRNAs (13):
rno-let-7c-5p rno-let-7f-5p rno-let-7i-5p rno-miR-100-5p rno-miR-10b-5p rno-miR-125b-5p rno-miR-127-3p rno-miR-143-3p rno-miR-21-5p rno-miR-22-3p rno-miR-27a-3p rno-miR-92a-3p rno-miR-99b-5p
